GO term: male meiotic nuclear division
Species: Rattus norvegicus
Database: Gene Ontology annotations
Description: A cell cycle process by which the cell nucleus divides as part of a meiotic cell cycle in the male germline.
Identifier: GO:0007140
Parent terms: is a meiotic nuclear division; part of male gamete generation
Child terms with annotated genes: male meiosis chromosome segregation (4); male meiosis cytokinesis (1); male meiosis I (30)
Aspect: biological process
Evidence codes: IBA biological aspect of ancestor; IEA electronic annotation; ISO sequence orthology; ISS sequence or structural similarity

Genes annotated directly (5):
- Meiob (meiosis specific with OB-fold): involved in, ISS; IEA; ISO
- Tdrd9 (tudor domain containing 9): involved in, ISS; IEA; ISO
- Tex14 (testis expressed 14, intercellular bridge forming factor): involved in, IEA; ISS; IBA; ISO
- Tex15 (testis expressed 15, meiosis and synapsis associated): acts upstream of or within, ISO | involved in, IEA; IBA
- Tex19.1 (testis expressed 19.1): involved in, ISS

Genes annotated directly: acts upstream of or within, ISO (14):
Kif18a, Sycp2, Ago4, Fanca, Atm, Mlh3, Mlh1, Mael, Sgo2, Hspa2, Chtf18, Tex11, Rspo1, Cyp26b1

Genes annotated directly: involved in, ISO (8):
- Tdrkh (tudor and KH domain containing)
- Zfp541 (zinc finger protein 541)
- Asz1 (ankyrin repeat, SAM and basic leucine zipper domain containing 1)
- Suv39h2 (SUV39H2 histone lysine methyltransferase)
- Wnt2 (Wnt family member 2)
- Tdrd12 (tudor domain containing 12)
- Mov10l1 (Mov10 like RNA helicase 1)
- Catsperz (catsper channel auxiliary subunit zeta)

Genes annotated directly: involved in, ISS; ISO (4):
Spdya, Brdt, Fignl1, Ddx4

Genes annotated directly: involved in, IEA; ISO (6):
Hsf5, Kctd19, Rbm46, Tesmin, Tex19.2, Ubr2

Further genes annotated to more specific terms (26):
- Shcbp1l (SHC binding and spindle associated 1 like)
- Brme1 (break repair meiotic recombinase recruitment factor 1)
- Slc25a31 (solute carrier family 25 member 31)
- M1ap (meiosis 1 associated protein)
- Meioc (meiosis specific with coiled-coil domain)
- Slc2a8 (solute carrier family 2 member 8)
- Mei1 (meiotic double-stranded break formation protein 1)
- Siah1 (siah E3 ubiquitin protein ligase 1)
- Spo11 (SPO11 initiator of meiotic double strand breaks)
- Dmrtc2 (DMRT-like family C2)
- Btbd18 (BTB domain containing 18)
- Foxj2 (forkhead box J2)
- Ubb (ubiquitin B)
- Rad51c (RAD51 paralog C)
- Trip13 (thyroid hormone receptor interactor 13)
- Ing2 (inhibitor of growth family, member 2)
- Foxj3 (forkhead box J3)
- Rpl10l (ribosomal protein L10 like)
- Mybl1 (MYB proto-oncogene like 1)
- Dnmt3l (DNA methyltransferase 3 like)
- Dmc1 (DNA meiotic recombinase 1)
- Brca2 (BRCA2, DNA repair associated)
- Zscan21 (zinc finger and SCAN domain containing 21)
- Meikin (meiotic kinetochore factor)
- Hsf2bp (heat shock transcription factor 2 binding protein)
- Rec8 (REC8 meiotic recombination protein)
